PMC5342737-oncotarget-07-75235-s008.xls-match 19 10 2015 heartliver-Supplementary Table 7 MYC Interacting Genes That Are Significantly Induced Or Repressed MYC
Homo sapiens, Enrichr library Rummagene transcription factors

Study: PMC5342737
Set type: gene sets mined from supplementary tables of open-access papers
Resource: https://rummagene.com/

Genes (109):
- LAP3 (leucine aminopeptidase 3)
- MT-ND5 (mitochondrially encoded NADH dehydrogenase 5)
- NME2 (NME/NM23 nucleoside diphosphate kinase 2)
- CLEC3B (C-type lectin domain family 3 member B)
- RPLP1 (ribosomal protein lateral stalk subunit P1)
- CYB5A (cytochrome b5 type A)
- IGFBP7 (insulin like growth factor binding protein 7)
- NME2P1 (NME2 pseudogene 1)
- LPL (lipoprotein lipase)
- IDH3G (isocitrate dehydrogenase (NAD(+)) 3 non-catalytic subunit gamma)
- PGRMC1 (progesterone receptor membrane component 1)
- SLC25A4 (solute carrier family 25 member 4)
- HNF4A (hepatocyte nuclear factor 4 alpha)
- FAU (FAU ubiquitin like and ribosomal protein S30 fusion)
- DBI (diazepam binding inhibitor, acyl-CoA binding protein)
- NPPA (natriuretic peptide A)
- ASS1 (argininosuccinate synthase 1)
- FCRLA (Fc receptor like A)
- PDLIM5 (PDZ and LIM domain 5)
- CA3 (carbonic anhydrase 3)
- APOE (apolipoprotein E)
- GPX1 (glutathione peroxidase 1)
- GSTM1 (glutathione S-transferase mu 1)
- MDH2 (malate dehydrogenase 2)
- MB (myoglobin)
- NME1-NME2 (NME1-NME2 readthrough)
- ALDH1A1 (aldehyde dehydrogenase 1 family member A1)
- GSTM5 (glutathione S-transferase mu 5)
- IGFBP2 (insulin like growth factor binding protein 2)
- CYC1 (cytochrome c1)
- PLN (phospholamban)
- CD36 (CD36 molecule (CD36 blood group))
- FABP1 (fatty acid binding protein 1)
- SERPINF1 (serpin family F member 1)
- MGST1 (microsomal glutathione S-transferase 1)
- ATP2A2 (ATPase sarcoplasmic/endoplasmic reticulum Ca2+ transporting 2)
- AASS (aminoadipate-semialdehyde synthase)
- AZGP1 (alpha-2-glycoprotein 1, zinc-binding)
- ATP5F1B (ATP synthase F1 subunit beta)
- VTN (vitronectin)
- APOC3 (apolipoprotein C3)
- GJB2 (gap junction protein beta 2)
- DDTL (D-dopachrome tautomerase like)
- MIF (macrophage migration inhibitory factor)
- CKM (creatine kinase, M-type)
- GNMT (glycine N-methyltransferase)
- CRIP2 (cysteine rich protein 2)
- GSTA3 (glutathione S-transferase alpha 3)
- TNNT2 (troponin T2, cardiac type)
- IDH1 (isocitrate dehydrogenase (NADP(+)) 1)
- RPSA2 (ribosomal protein SA 2)
- ACO2 (aconitase 2)
- SDHB (succinate dehydrogenase complex iron sulfur subunit B)
- ALB (albumin)
- MAPKAPK3 (MAPK activated protein kinase 3)
- PIGR (polymeric immunoglobulin receptor)
- CCNG1 (cyclin G1)
- ALDOA (aldolase, fructose-bisphosphate A)
- GSN (gelsolin)
- ALDH2 (aldehyde dehydrogenase 2 family member)
- PRKAR1A (protein kinase cAMP-dependent type I regulatory subunit alpha)
- COX8A (cytochrome c oxidase subunit 8A)
- PINK1 (PTEN induced kinase 1)
- ENO3 (enolase 3)
- COX5A (cytochrome c oxidase subunit 5A)
- SERPING1 (serpin family G member 1)
- ATP5PO (ATP synthase peripheral stalk subunit OSCP)
- RHOB (ras homolog family member B)
- AGT (angiotensinogen)
- NDUFA12 (NADH:ubiquinone oxidoreductase subunit A12)
- RPSA (ribosomal protein SA)
- HADHB (hydroxyacyl-CoA dehydrogenase trifunctional multienzyme complex subunit beta)
- CAT (catalase)
- F2 (coagulation factor II, thrombin)
- EEF2 (eukaryotic translation elongation factor 2)
- GJA1 (gap junction protein alpha 1)
- LDHB (lactate dehydrogenase B)
- GSTA1 (glutathione S-transferase alpha 1)
- TNNC1 (troponin C1, slow skeletal and cardiac type)
- SOD1 (superoxide dismutase 1)
- PCK1 (phosphoenolpyruvate carboxykinase 1)
- ACTA1 (actin alpha 1, skeletal muscle)
- UBA52 (ubiquitin A-52 residue ribosomal protein fusion product 1)
- B2M (beta-2-microglobulin)
- COX6C (cytochrome c oxidase subunit 6C)
- POLR2I (RNA polymerase II subunit I)
- ATP5F1C (ATP synthase F1 subunit gamma)
- PLG (plasminogen)
- TAT (tyrosine aminotransferase)
- OAT (ornithine aminotransferase)
- DDT (D-dopachrome tautomerase)
- IDH2 (isocitrate dehydrogenase (NADP(+)) 2)
- A2M (alpha-2-macroglobulin)
- TTR (transthyretin)
- CRYAB (crystallin alpha B)
- GSTA2 (glutathione S-transferase alpha 2)
- ALAS1 (5'-aminolevulinate synthase 1)
- SOD2 (superoxide dismutase 2)
- CS (citrate synthase)
- TRAF5 (TNF receptor associated factor 5)
- EPHX1 (epoxide hydrolase 1)
- GSTA5 (glutathione S-transferase alpha 5)
- NDUFB2 (NADH:ubiquinone oxidoreductase subunit B2)
- SLC25A3 (solute carrier family 25 member 3)
- ARG1 (arginase 1)
- TF (transferrin)
- RPS2 (ribosomal protein S2)
- PROC (protein C, inactivator of coagulation factors Va and VIIIa)
- NDUFA5 (NADH:ubiquinone oxidoreductase subunit A5)
